# acetylcholine receptor activity (GO:0015464)

Organism: Caenorhabditis elegans
Source: WormEnrichr library GO Molecular Function AutoRIF
Set type: genes linked to the term through PubMed papers that mention both

Genes (117):
- ace-1 (Acetylcholinesterase 1)
- ace-2 (Carboxylic ester hydrolase)
- acr-11 (AcetylCholine Receptor)
- acr-12 (AcetylCholine Receptor)
- acr-14 (AcetylCholine Receptor)
- acr-15 (Acetylcholine receptor subunit alpha-type acr-15)
- acr-16 (Acetylcholine receptor subunit alpha-type acr-16)
- acr-18 (AcetylCholine Receptor)
- acr-2 (Acetylcholine receptor subunit beta-type acr-2)
- acr-20 (AcetylCholine Receptor)
- acr-21 (AcetylCholine Receptor)
- acr-3 (Acetylcholine receptor subunit beta-type acr-3)
- acr-5 (Acetylcholine receptor subunit alpha-type acr-5)
- acr-6 (AcetylCholine Receptor)
- acr-7 (Acetylcholine receptor subunit alpha-type acr-7)
- asp-3 (Aspartic protease 3)
- asp-4 (Aspartic protease 4)
- avr-14 (Ig-like domain-containing protein;Neurotransmitter-gated ion-channel ligand-binding domain-containing protein)
- bath-42 (BTB and MATH domain-containing protein 42)
- cam-1 (Tyrosine-protein kinase receptor cam-1)
- catp-1 (Cation-transporting P-type ATPase N-terminal domain-containing protein)
- ced-1 (Cell death abnormality protein 1)
- ced-3 (Cell death protein 3 subunit p17)
- cha-1 (Choline O-acetyltransferase)
- clp-1 (Calpain clp-1)
- clp-9 (Calpain catalytic domain-containing protein;RanBP2-type domain-containing protein)
- cnx-1 (Calnexin)
- crt-1 (Calreticulin)
- ctl-3 (Catalase)
- cul-3 (Cullin family profile domain-containing protein;Cullin neddylation domain-containing protein;Cullin-3)
- cup-4 (Acetylcholine receptor-like protein cup-4)
- cwn-2 (Protein Wnt-2)
- daf-16 (Forkhead box protein O)
- daf-2 (Insulin-like receptor subunit beta;Protein kinase domain-containing protein;receptor protein-tyrosine kinase)
- deg-1 (Degenerin deg-1)
- deg-3 (Acetylcholine receptor subunit alpha-type deg-3)
- des-2 (Acetylcholine receptor DES-2-like protein;Acetylcholine receptor subunit alpha-type des-2)
- dnj-17 (DnaJ homolog subfamily C member 21)
- dop-1 (Dopamine receptor 1)
- dop-2 (Dopamine receptor 2)
- dop-3 (Dopamine receptor 3)
- dsh-1 (DiSHevelled related)
- eat-16 (RGS domain-containing protein;Regulator of G-protein signaling 7)
- eat-6 (Sodium/potassium-transporting ATPase subunit alpha)
- egl-15 (Myoblast growth factor receptor egl-15;receptor protein-tyrosine kinase)
- egl-3 (Neuroendocrine convertase 2)
- epi-1 (Laminin-like protein epi-1)
- exp-1 (Gamma-aminobutyric acid receptor exp-1)
- F44E2.3 (uncharacterized protein)
- F46C5.9 (WD_REPEATS_REGION domain-containing protein)
- flp-1 (SQPNFLRF-amide)
- flp-18 (SVPGVLRF-amide 3)
- frm-1 (Moesin/ezrin/radixin homolog 1)
- gar-2 (G-protein coupled receptors family 1 profile domain-containing protein;Muscarinic acetylcholine receptor gar-2)
- gar-3 (Muscarinic acetylcholine receptor gar-3)
- gbb-1 (G-protein coupled receptors family 3 profile domain-containing protein;Gamma-aminobutyric acid type B receptor subunit 1)
- gbb-2 (Gamma-aminobutyric acid type B receptor subunit 2)
- goa-1 (Guanine nucleotide-binding protein G(o) subunit alpha)
- gpa-7 (Guanine nucleotide-binding protein alpha-7 subunit)
- gpb-2 (Guanine nucleotide-binding protein subunit beta-2)
- grk-1 (G protein-coupled receptor kinase 1)
- grk-2 (G protein-coupled receptor kinase 2)
- gsa-1 (Guanine nucleotide-binding protein G(s) subunit alpha)
- gtl-1 (TRPM SLOG domain-containing protein)
- gtl-2 (LSDAT_euk domain-containing protein)
- hsp-70 (Heat shock protein 70)
- K07C5.2 (NADP-dependent oxidoreductase domain-containing protein)
- lat-1 (Latrophilin-like protein 1)
- lev-1 (Acetylcholine receptor subunit beta-type lev-1)
- lev-10 (CUB domain-containing protein)
- lev-8 (AcetylCholine Receptor)
- lev-9 (Protein lev-9)
- lgc-35 (Gamma-aminobutyric acid receptor subunit beta)
- lig-4 (DNA ligase IV)
- lin-17 (Frizzled-4)
- madd-4 (Protein madd-4)
- mec-4 (Degenerin mec-4)
- msra-1 (peptide-methionine (S)-S-oxide reductase)
- nca-2 (Ion transport domain-containing protein)
- nlp-12 (Neuropeptide-Like Protein)
- npr-1 (Neuropeptide receptor npr-1)
- npr-5 (G-protein coupled receptors family 1 profile domain-containing protein)
- nra-1 (Nicotinic receptor-associated protein 1)
- pha-4 (Defective pharyngeal development protein 4)
- rab-3 (Ras-related protein Rab-3)
- rgs-8.2 (RGS domain-containing protein)
- ric-3 (Resistance to inhibitors of cholinesterase protein 3)
- rig-3 (Neuronal immunoglobulin domain-containing protein rig-3)
- rsbp-1 (Abi_C domain-containing protein)
- slo-1 (BK channel;Calcium-activated potassium channel slo-1)
- slt-1 (Slit homolog 1 protein)
- snf-11 (Transporter)
- soc-1 (Multisubstrate adapter protein soc-1)
- swip-10 (Metallo-beta-lactamase domain-containing protein 1)
- tax-6 (Serine/threonine-protein phosphatase 2B catalytic subunit)
- tra-3 (Calpain-5)
- ubc-18 (Ubiquitin-conjugating enzyme E2 ubc-18)
- unc-104 (Kinesin-like protein unc-104)
- unc-25 (Glutamate decarboxylase;Glutamate decarboxylase 1)
- unc-29 (Acetylcholine receptor subunit beta-type unc-29)
- unc-3 (Transcription factor unc-3)
- unc-31 (Calcium-dependent secretion activator)
- unc-37 (Transcription factor unc-37)
- unc-38 (Acetylcholine receptor subunit alpha-type unc-38)
- unc-4 (Homeobox protein unc-4)
- unc-43 (Calcium/calmodulin-dependent protein kinase II association-domain domain-containing protein;Calcium/calmodulin-dependent protein kinase type II)
- unc-49 (Gamma-aminobutyric acid receptor subunit beta;Neur_chan_memb domain-containing protein;Neurotransmitter-gated ion-channel ligand-binding domain-containing protein;Neurotransmitter-gated ion-channel transmembrane domain-containing protein;uncharacterized protein)
- unc-5 (Netrin receptor unc-5)
- unc-50 (Protein unc-50)
- unc-6 (Netrin unc-6)
- unc-63 (Acetylcholine receptor subunit alpha-type unc-63)
- unc-7 (Innexin;Innexin unc-7)
- unc-73 (CRAL-TRIO domain-containing protein;DH domain-containing protein;Rho guanine nucleotide exchange factor 26;Triple functional domain protein)
- unc-77 (Sodium leak channel NALCN)
- vab-7 (Homeobox protein vab-7)
- vig-1 (Hyaluronan/mRNA-binding protein domain-containing protein)
- wwp-1 (E3 ubiquitin-protein ligase wwp-1)
